microRNA set: GO0001933 negative regulation of protein phosphorylation
Species: Mus musculus
Database: miEAA, miRWalk GO mature

microRNAs (32):
mmu-let-7b-5p, mmu-miR-136-5p, mmu-miR-140-5p, mmu-miR-149-5p, mmu-miR-15a-5p, mmu-miR-17-5p, mmu-miR-181a-5p, mmu-miR-18a-5p, mmu-miR-19b-3p, mmu-miR-205-5p, mmu-miR-20a-5p, mmu-miR-214-3p, mmu-miR-216a-5p, mmu-miR-217-5p, mmu-miR-21a-5p, mmu-miR-223-3p, mmu-miR-23b-3p, mmu-miR-24-3p, mmu-miR-26a-5p, mmu-miR-27b-3p, mmu-miR-297a-5p, mmu-miR-301b-3p, mmu-miR-324-3p, mmu-miR-340-5p, mmu-miR-34b-5p,
mmu-miR-362-5p, mmu-miR-425-5p, mmu-miR-486a-5p, mmu-miR-541-5p, mmu-miR-758-3p, mmu-miR-7b-5p, mmu-miR-9-5p
